# ENO1

Organism: Homo sapiens
Source: miEAA, NPInter precursor

microRNAs (5):
hsa-mir-222, hsa-mir-451a, hsa-mir-210, hsa-mir-181d, hsa-mir-1260b
